Organism: Sus scrofa
Source: Gene Ontology annotations
Aspect: biological process
Evidence codes: IEA electronic annotation

Genes annotated directly (2):
- C5H12orf57 (chromosome 5 C12orf57 homolog): involved in, IEA
- GRP (gastrin releasing peptide): involved in, IEA

GO term: psychomotor behavior
The specific behavior of an organism that combines cognitive functions and physical movement. For example, driving a car, throwing a ball, or playing a musical instrument.
Identifier: GO:0036343
Parent terms: is a motor behavior
